# METRNL

Organism: Homo sapiens
Source: miEAA, miRTarBase mature

microRNAs (6):
- hsa-miR-107
- hsa-miR-1178-5p
- hsa-miR-140-3p
- hsa-miR-1911-3p
- hsa-miR-4798-5p
- hsa-miR-6753-5p
